Organism: Homo sapiens
Source: miEAA, GO Annotations indirect mature

microRNAs (32):
- hsa-miR-10a-5p
- hsa-miR-122-5p
- hsa-miR-1225-3p
- hsa-miR-1295b-5p
- hsa-miR-146a-5p
- hsa-miR-184
- hsa-miR-1912-3p
- hsa-miR-192-5p
- hsa-miR-215-5p
- hsa-miR-3194-3p
- hsa-miR-320a-3p
- hsa-miR-320b
- hsa-miR-320c
- hsa-miR-3692-5p
- hsa-miR-4300
- hsa-miR-448
- hsa-miR-4749-3p
- hsa-miR-4804-5p
- hsa-miR-551a
- hsa-miR-551b-3p
- hsa-miR-558
- hsa-miR-5591-5p
- hsa-miR-5691
- hsa-miR-6071
- hsa-miR-6726-5p
- hsa-miR-6728-3p
- hsa-miR-6769a-3p
- hsa-miR-6771-3p
- hsa-miR-6805-3p
- hsa-miR-762
- hsa-miR-920
- hsa-miR-93-3p

microRNA set: negative regulation of macrophage apoptotic process (GO:2000110)
